Disease: autosomal recessive distal hereditary motor neuronopathy
Species: Drosophila melanogaster
Database: Alliance of Genome Resources disease annotations
Description: A spinal muscular atrophy that has material basis in autosomal recessive inheritance.
Identifier: DOID:0111197
Synonyms: autosomal recessive distal spinal muscular atrophy
Parent terms: is a autosomal recessive disease; is a spinal muscular atrophy
Child terms with annotated genes: autosomal recessive distal hereditary motor neuronopathy 6 (1); autosomal recessive distal hereditary motor neuronopathy 8 (2); autosomal recessive distal hereditary motor neuronopathy 9 (1); autosomal recessive distal hereditary motor neuronopathy 10 (1); autosomal recessive distal hereditary motor neuronopathy 4 (1); autosomal recessive distal hereditary motor neuronopathy 5 (1)
Evidence codes: IEA electronic annotation

Associated genes (2):
- Rtnl1 (Reticulon-like1): implicated via orthology, IEA based on RTN2 (Hsa)
- Rtnl2 (Rtnl2): implicated via orthology, IEA based on RTN2 (Hsa)

Further genes annotated to more specific terms (7):
- ball (ballchen)
- mrj (mrj)
- Sodh2 (Sorbitol dehydrogenase 2)
- Coq7 (Coenzyme Q7)
- Sodh1 (Sorbitol dehydrogenase 1)
- ReepA (Receptor expression enhancing protein A)
- CG42674 (uncharacterized protein)
